Organism: Drosophila melanogaster
Source: FlyBase gene groups

Members (15):
CG14062 Tengl1 CG33346 Sid CG3819 Ude CG12917 CG14118 Tengl4 Tengl2 mre11 CG14120 Tengl3 mei-9 CG6839

Gene group: Single-stranded dna endonucleases (SDNASE)
Identifier: FBgg0001463
Parent terms: subgroup of Dna endonucleases (EDNASE)
